Gene list: Norovirus GII/Hu/JP/2001/GII.P22_GII.5/Saitama/T49 VP1 (gene: VP1)
Species: Homo sapiens
Database: Enrichr library Virus-Host PPI P-HIPSTer 2020
Set type: human proteins that interact, or are predicted to interact, with a virus or viral protein
Resource: http://phipster.org/

Genes (52):
ELAVL1, TREM2, GRB2, CD8A, TERF2, VCP, APP, PFAS, EGFR, UBC, TRIB3, EEF1A1, GSK3B, HLA-C, PSMD4, MXRA8, YWHAE, B2M, STAT1, TERF1, CDK2, HLA-A, SRC, BRCA1, VCAM1,
JAML, NPM1, GPA33, TRGV3, YWHAB, BAG3, CD101, FN1, ITGA4, YWHAZ, YWHAG, YWHAQ, CD8B, VPREB3, IGSF8, PILRB, LILRB1, SIRPB2, ATM, AP2A1, ICOS, FYN, STAT3, SFN, CD4,
YWHAH, CSNK2A1
